Transcription factor: TBX21 (T-box transcription factor 21) (part 1 of 4)
Species: Homo sapiens
Database: TFLink, small- and large-scale evidence

Targets (11477):
A1BG, A4GALT, AAAS, AAGAB, AAK1, AAMDC, AAMP, AANAT, AAR2, AARS1, AARS2, AARSD1, AASDH, ABAT, ABCA2, ABCA3, ABCA5, ABCA6, ABCA7, ABCB1, ABCB10, ABCB6, ABCB8, ABCB9, ABCC1,
ABCC10, ABCC3, ABCC5, ABCD1, ABCD2, ABCD3, ABCD4, ABCE1, ABCF1, ABCF2, ABCF3, ABCG1, ABHD11, ABHD12, ABHD13, ABHD14A, ABHD14A-ACY1, ABHD14B, ABHD15, ABHD16A, ABHD17A, ABHD17B, ABHD17C, ABHD18, ABHD2,
ABHD3, ABHD4, ABHD5, ABHD8, ABI1, ABI2, ABI3, ABI3BP, ABITRAM, ABL1, ABL2, ABLIM1, ABLIM2, ABR, ABRACL, ABRAXAS1, ABRAXAS2, ABT1, ABTB2, ABTB3, ACAA1, ACAA2, ACACA, ACACB, ACAD10,
ACAD11, ACAD8, ACAD9, ACADM, ACADS, ACADSB, ACADVL, ACAP1, ACAP2, ACAP3, ACAT1, ACAT2, ACBD3, ACBD4, ACBD5, ACBD6, ACCS, ACD, ACER2, ACER3, ACHE, ACIN1, ACKR2, ACKR3, ACLY,
ACO1, ACO2, ACOT11, ACOT13, ACOT7, ACOT8, ACOX1, ACOX3, ACOXL, ACP1, ACP2, ACP3, ACP5, ACP6, ACSBG2, ACSF3, ACSL1, ACSL3, ACSL4, ACSL5, ACSL6, ACSS1, ACSS2, ACTA2, ACTB,
ACTG1, ACTL6A, ACTMAP, ACTN1, ACTN3, ACTN4, ACTR10, ACTR1A, ACTR1B, ACTR2, ACTR3, ACTR3B, ACTR3C, ACTR5, ACTR6, ACTRT3, ACVR1, ACVR1B, ACVR1C, ACVR2A, ACY1, ACY3, ACYP1, ACYP2, ADA,
ADA2, ADAM10, ADAM11, ADAM15, ADAM17, ADAM18, ADAM19, ADAM22, ADAM23, ADAM28, ADAM7, ADAM8, ADAM9, ADAMTS1, ADAMTS10, ADAMTS13, ADAMTS17, ADAMTS6, ADAMTSL5, ADAP1, ADAP2, ADAR, ADARB2, ADAT1, ADAT2,
ADAT3, ADCK1, ADCK2, ADCY3, ADCY4, ADCY7, ADD1, ADD3, ADGRA2, ADGRA3, ADGRB3, ADGRD1, ADGRE1, ADGRE3, ADGRE5, ADGRF3, ADGRG1, ADGRG5, ADGRG7, ADGRL1, ADGRL3, ADGRV1, ADH5, ADH6, ADHFE1,
ADI1, ADIPOR1, ADIPOR2, ADIRF, ADK, ADNP, ADNP2, ADO, ADORA2A, ADORA3, ADPGK, ADPRH, ADPRM, ADPRS, ADRA2B, ADRM1, ADSL, ADSS2, ADTRP, AEBP2, AEN, AFAP1, AFDN, AFF1, AFF2,
AFF3, AFF4, AFG1L, AFG2A, AFG2B, AFG3L2, AFTPH, AGA, AGAP2, AGAP3, AGBL2, AGBL3, AGBL5, AGFG1, AGFG2, AGGF1, AGK, AGL, AGMO, AGO1, AGO2, AGO3, AGPAT1, AGPAT2, AGPAT3,
AGPAT4, AGPAT5, AGPS, AGRN, AGTPBP1, AHCTF1, AHCY, AHCYL1, AHCYL2, AHDC1, AHI1, AHNAK, AHRR, AHSA1, AHSA2P, AICDA, AIDA, AIF1, AIFM1, AIG1, AIM2, AIMP1, AIP, AIRIM, AJM1,
AJUBA, AK2, AK4, AK6, AK7, AK8, AK9, AKAIN1, AKAP10, AKAP11, AKAP13, AKAP17A, AKAP19, AKAP3, AKAP5, AKAP7, AKAP8, AKAP8L, AKAP9, AKIP1, AKIRIN1, AKIRIN2, AKNA, AKNAD1, AKR1A1,
AKR1B1, AKR1B15, AKR1D1, AKR7A2, AKT1S1, AKT2, AKTIP, ALAD, ALDH16A1, ALDH1A2, ALDH1B1, ALDH3A2, ALDH4A1, ALDH5A1, ALDH6A1, ALDH9A1, ALDOA, ALDOC, ALG1, ALG10, ALG10B, ALG11, ALG12, ALG13, ALG14,
ALG1L2, ALG2, ALG3, ALG5, ALG8, ALG9, ALKBH1, ALKBH2, ALKBH3, ALKBH4, ALKBH5, ALKBH6, ALKBH7, ALKBH8, ALMS1, ALOX12B, ALOX5AP, ALOXE3, ALPK1, ALPK2, ALS2, ALYREF, AMACR, AMBRA1, AMD1,
AMDHD1, AMDHD2, AMER1, AMFR, AMIGO2, AMIGO3, AMMECR1L, AMN1, AMOT, AMPD2, AMPD3, AMPH, AMZ2, ANAPC1, ANAPC10, ANAPC11, ANAPC13, ANAPC15, ANAPC16, ANAPC2, ANAPC4, ANAPC5, ANAPC7, ANG, ANGEL1,
ANGEL2, ANGPTL4, ANGPTL6, ANK2, ANK3, ANKAR, ANKEF1, ANKFY1, ANKH, ANKHD1, ANKHD1-EIF4EBP3, ANKIB1, ANKLE1, ANKLE2, ANKMY2, ANKRA2, ANKRD10, ANKRD11, ANKRD12, ANKRD13A, ANKRD13B, ANKRD13C, ANKRD13C-DT, ANKRD13D, ANKRD17,
ANKRD20A3P, ANKRD20A4P, ANKRD23, ANKRD24, ANKRD26, ANKRD28, ANKRD29, ANKRD31, ANKRD33B, ANKRD34A, ANKRD36, ANKRD36B, ANKRD37, ANKRD39, ANKRD40, ANKRD42, ANKRD44, ANKRD46, ANKRD49, ANKRD52, ANKRD53, ANKRD54, ANKRD55, ANKRD6, ANKRD63,
ANKS1A, ANKS3, ANKS6, ANKZF1, ANLN, ANO10, ANO5, ANO6, ANO8, ANO9, ANP32A, ANP32B, ANP32E, ANTKMT, ANTXR2, ANTXRL, ANXA1, ANXA11, ANXA13, ANXA2, ANXA2R, ANXA3, ANXA4, ANXA5, ANXA6,
ANXA7, AOAH, AOPEP, AOX1, AP1AR, AP1B1, AP1G1, AP1G2, AP1S1, AP1S2, AP1S3, AP2A1, AP2A2, AP2B1, AP2M1, AP2S1, AP3B1, AP3B2, AP3D1, AP3M1, AP3M2, AP3S1, AP3S2, AP4B1, AP4E1,
AP4M1, AP4S1, AP5B1, AP5M1, AP5S1, AP5Z1, APAF1, APBA1, APBA3, APBB1, APBB1IP, APBB2, APBB3, APC, APC2, APEH, APELA, APEX1, APEX2, APH1A, APH1B, API5, APIP, APLF, APLP2,
APMAP, APOA2, APOBEC3C, APOBEC3D, APOBEC3F, APOBEC3G, APOBEC3H, APOBR, APOC2, APOL1, APOL2, APOL3, APOL6, APOLD1, APOM, APOO, APOOL, APP, APPBP2, APPL1, APPL2, APRT, APTX, AQP3, AQP6,
AQR, ARAF, ARAP1, ARAP2, ARAP3, ARB2A, ARCN1, AREG, AREL1, ARF1, ARF3, ARF4, ARF5, ARF6, ARFGAP1, ARFGAP2, ARFGAP3, ARFGEF1, ARFGEF2, ARFIP1, ARFIP2, ARFRP1, ARG2, ARGLU1, ARHGAP1,
ARHGAP10, ARHGAP11A, ARHGAP11B, ARHGAP12, ARHGAP15, ARHGAP17, ARHGAP18, ARHGAP19, ARHGAP21, ARHGAP22, ARHGAP24, ARHGAP25, ARHGAP26, ARHGAP27, ARHGAP29, ARHGAP30, ARHGAP31, ARHGAP32, ARHGAP35, ARHGAP4, ARHGAP40, ARHGAP45, ARHGAP5, ARHGAP9, ARHGDIA,
ARHGDIB, ARHGEF1, ARHGEF11, ARHGEF12, ARHGEF17, ARHGEF18, ARHGEF19, ARHGEF2, ARHGEF3, ARHGEF33, ARHGEF37, ARHGEF38, ARHGEF39, ARHGEF4, ARHGEF40, ARHGEF6, ARHGEF7, ARID1A, ARID1B, ARID2, ARID3A, ARID3B, ARID4A, ARID4B, ARID5A,
ARID5B, ARIH1, ARIH2, ARIH2OS, ARK2N, ARL1, ARL13B, ARL14EP, ARL15, ARL16, ARL17A, ARL2, ARL2-SNX15, ARL2BP, ARL4A, ARL4C, ARL4D, ARL5A, ARL5B, ARL5C, ARL6, ARL6IP1, ARL6IP4, ARL6IP5, ARL6IP6,
ARL8A, ARL8B, ARMC1, ARMC10, ARMC12, ARMC5, ARMC6, ARMC8, ARMC9, ARMCX3, ARMCX5, ARMCX6, ARMH1, ARMH3, ARMH4, ARNT, ARPC1A, ARPC1B, ARPC2, ARPC3, ARPC4, ARPC4-TTLL3, ARPC5L, ARPP19, ARRB1,
ARRB2, ARRDC1, ARRDC2, ARRDC3, ARRDC4, ARSA, ARSB, ARSG, ARSK, ART4, ARV1, ARVCF, ARX, ASAH1, ASAP1, ASAP2, ASB1, ASB16, ASB2, ASB3, ASB4, ASB6, ASB7, ASB8, ASCC1,
ASCC2, ASCC3, ASCL1, ASDURF, ASF1A, ASF1B, ASGR1, ASH1L, ASH2L, ASIC1, ASIC3, ASL, ASMTL, ASNS, ASNSD1, ASPH, ASPHD1, ASPHD2, ASPM, ASPSCR1, ASTL, ASXL1, ASXL2, ATAD1, ATAD2,
ATAD2B, ATAD3A, ATAD3B, ATAD5, ATAT1, ATE1, ATF1, ATF2, ATF3, ATF4, ATF5, ATF6, ATF6B, ATF7, ATF7-NPFF, ATF7IP, ATF7IP2, ATG10, ATG101, ATG12, ATG13, ATG14, ATG16L1, ATG16L2, ATG2A,
ATG3, ATG4A, ATG4B, ATG4C, ATG4D, ATG5, ATG7, ATG9A, ATG9B, ATIC, ATL1, ATL2, ATL3, ATM, ATMIN, ATN1, ATOH8, ATOSA, ATOSB, ATOX1, ATP10A, ATP10D, ATP11A, ATP11B, ATP12A,
ATP13A2, ATP13A3, ATP13A4, ATP1A1, ATP1A4, ATP1B3, ATP23, ATP2A2, ATP2A3, ATP2B1, ATP2B4, ATP2C1, ATP5F1A, ATP5F1B, ATP5F1C, ATP5F1D, ATP5F1E, ATP5IF1, ATP5MC1, ATP5MC2, ATP5MC3, ATP5ME, ATP5MF, ATP5MF-PTCD1, ATP5MG,
ATP5MJ, ATP5MK, ATP5PD, ATP5PF, ATP5PO, ATP6AP1, ATP6AP1L, ATP6AP2, ATP6V0A1, ATP6V0A2, ATP6V0B, ATP6V0C, ATP6V0D1, ATP6V0E1, ATP6V0E2, ATP6V1A, ATP6V1B2, ATP6V1C1, ATP6V1D, ATP6V1E1, ATP6V1E2, ATP6V1F, ATP6V1G1, ATP6V1G2, ATP6V1G2-DDX39B,
ATP6V1H, ATP7A, ATP7B, ATP8A1, ATP8B2, ATP8B4, ATP9B, ATPAF1, ATPAF2, ATPSCKMT, ATR, ATRAID, ATRIP, ATRN, ATRX, ATXN1, ATXN1L, ATXN2, ATXN2L, ATXN3, ATXN7, ATXN7L1, ATXN7L2, ATXN7L3, ATXN7L3B,
AUH, AUNIP, AUP1, AURKA, AURKAIP1, AURKB, AUTS2, AVEN, AVL9, AVPI1, AVPR2, AXDND1, AXIN1, AZI2, AZIN1, B2M, B3GALNT2, B3GALT4, B3GALT6, B3GAT1, B3GAT3, B3GLCT, B3GNT2, B3GNT4, B3GNT5,
B3GNT6, B3GNT7, B3GNT8, B4GALNT1, B4GALNT3, B4GALT1, B4GALT3, B4GALT4, B4GALT5, B4GALT6, B4GALT7, B4GAT1, B9D1, B9D2, BAALC, BABAM1, BABAM2, BACH1, BACH2, BAD, BAG1, BAG2, BAG3, BAG4, BAG5,
BAG6, BAHCC1, BAIAP2, BAIAP3, BAK1, BAMBI, BANF1, BANK1, BANP, BAP1, BAP18, BARD1, BARHL1, BASP1, BATF, BATF2, BATF3, BAX, BAZ1A, BAZ1B, BAZ2A, BAZ2B, BBC3, BBIP1, BBLN,
BBOF1, BBOX1, BBS1, BBS10, BBS12, BBS2, BBS4, BBS5, BBS7, BBS9, BBX, BCAP29, BCAP31, BCAR1, BCAR3, BCAS2, BCAS3, BCAT1, BCAT2, BCCIP, BCDIN3D, BCHE, BCKDHA, BCKDHB, BCKDK,
BCL10, BCL11A, BCL11B, BCL2, BCL2A1, BCL2L1, BCL2L11, BCL2L12, BCL2L13, BCL3, BCL6, BCL6B, BCL7B, BCL7C, BCL9, BCL9L, BCLAF1, BCOR, BCORL1, BCR, BCS1L, BDH1, BDH2, BDP1, BECN1,
BEGAIN, BEND3, BEND6, BET1, BET1L, BEX4, BEX5, BFAR, BFSP1, BFSP2, BHLHA9, BHLHE22, BHLHE40, BHLHE41, BICD1, BICD2, BICDL1, BICRA, BICRAL, BID, BIN1, BIN2, BIN3, BIRC2, BIRC3,
BIRC5, BIRC6, BIVM, BIVM-ERCC5, BKGD, BLCAP, BLK, BLM, BLMH, BLNK, BLOC1S1, BLOC1S2, BLOC1S3, BLOC1S4, BLOC1S5, BLOC1S5-TXNDC5, BLOC1S6, BLTP1, BLTP2, BLTP3A, BLTP3B, BLVRB, BLZF1, BMAL1, BMAL2,
BMF, BMI1, BMP1, BMP2, BMP2K, BMPR1A, BMPR2, BMS1, BNIP1, BNIP2, BNIP3, BNIP3L, BNIP5, BOD1, BOD1L1, BOLA1, BOLA3, BORA, BORCS5, BORCS6, BORCS7, BORCS7-ASMT, BORCS8, BPGM, BPHL,
BPNT1, BPNT2, BPTF, BRAF, BRAP, BRAT1, BRCA1, BRCA2, BRCC3, BRD1, BRD10, BRD2, BRD3, BRD3OS, BRD4, BRD7, BRD8, BRD9, BRDT, BRF1, BRF2, BRI3, BRI3BP, BRIP1, BRIX1,
BRK1, BRME1, BRMS1, BRMS1L, BROX, BRPF1, BRPF3, BRSK1, BRSK2, BRWD1, BRWD3, BSCL2, BSDC1, BSG, BST2, BSX, BTAF1, BTBD1, BTBD10, BTBD18, BTBD19, BTBD3, BTD, BTF3L4, BTG1,
BTG2, BTG3, BTK, BTLA, BTN2A2, BTN3A1, BTN3A3, BTNL8, BTRC, BUB1, BUB1B, BUB3, BUD13, BUD23, BUD31, BYSL, BZW1, BZW2, C10orf143, C10orf55, C11orf21, C11orf24, C11orf42, C11orf65, C11orf68,
C11orf71, C11orf96, C11orf97, C11orf98, C12orf42, C12orf43, C12orf57, C12orf60, C12orf76, C14orf93, C15orf40, C15orf61, C15orf62, C16orf46, C16orf54, C16orf86, C16orf95, C17orf100, C17orf67, C17orf75, C18orf21, C18orf32, C18orf54, C19orf12, C19orf25,
C19orf38, C19orf44, C19orf47, C19orf48P, C19orf53, C19orf73, C19orf81, C1D, C1GALT1C1, C1orf105, C1orf141, C1orf159, C1orf174, C1orf21, C1orf216, C1orf35, C1orf52, C1orf53, C1orf74, C1QL4, C1QTNF1, C1QTNF6, C1R, C1RL, C1S,
C2, C20orf204, C20orf96, C21orf58, C21orf91, C22orf39, C22orf46P, C2CD2, C2CD2L, C2CD3, C2CD5, C2orf15, C2orf42, C2orf68, C2orf69, C2orf76, C2orf81, C2orf92, C3, C3AR1, C3orf18, C3orf38, C3orf52, C3orf62, C3orf86P,
C4BPA, C4BPB, C4orf33, C4orf36, C4orf46, C4orf54, C5AR1, C5orf15, C5orf22, C5orf24, C5orf34, C5orf52, C5orf63, C6orf120, C6orf47, C6orf52, C6orf62, C7orf25, C8G, C8orf33, C8orf44, C8orf76, C8orf82, C8orf88, C9orf40,
C9orf43, C9orf72, C9orf78, C9orf85, CA11, CA13, CA14, CA2, CA3, CA5B, CA8, CAAP1, CAB39, CAB39L, CABIN1, CABLES1, CABLES2, CABP1, CABYR, CACFD1, CACNA1A, CACNA1C, CACNA1D, CACNA1F, CACNA1G,
CACNA1H, CACNA1S, CACNA2D2, CACNA2D4, CACNB1, CACNB2, CACNB3, CACNB4, CACNG2, CACTIN, CACUL1, CACYBP, CAD, CADM1, CAGE1, CALB2, CALCA, CALCB, CALCOCO1, CALCOCO2, CALCR, CALCRL, CALD1, CALHM1, CALHM6,
CALM1, CALM2, CALM3, CALML4, CALR, CALR3, CALY, CAMK1D, CAMK2D, CAMK2G, CAMK4, CAMKK2, CAMKMT, CAMLG, CAMP, CAMSAP1, CAMTA1, CAMTA2, CAND1, CANT1, CANX, CAP1, CAPG, CAPN10, CAPN12,
CAPN14, CAPN15, CAPN7, CAPN8, CAPNS1, CAPRIN1, CAPRIN2, CAPS2, CAPZA1, CAPZA2, CAPZB, CARD11, CARD16, CARD19, CARD8, CARF, CARHSP1, CARINH, CARM1, CARMIL1, CARMIL2, CARNMT1, CARS1, CARS2, CASC3,
CASD1, CASK, CASKIN2, CASP1, CASP10, CASP3, CASP4, CASP6, CASP7, CASP8, CASP9, CASS4, CAST, CASTOR1, CASTOR3P, CAT, CATIP, CATSPER1, CATSPERB, CATSPERD, CATSPERE, CATSPERG, CATSPERQ, CAV1, CAVIN3,
CBFA2T2, CBFA2T3, CBFB, CBL, CBLB, CBLL1, CBLN3, CBR4, CBX1, CBX3, CBX4, CBX5, CBX6, CBX7, CBX8, CBY1, CBY2, CC2D1A, CC2D1B, CC2D2B, CCAR1, CCAR2, CCDC102A, CCDC102B, CCDC106,
CCDC107, CCDC110, CCDC112, CCDC117, CCDC12, CCDC121, CCDC124, CCDC125, CCDC126, CCDC127, CCDC13, CCDC134, CCDC137, CCDC138, CCDC14, CCDC141, CCDC142, CCDC146, CCDC148, CCDC15, CCDC150, CCDC157, CCDC159, CCDC163, CCDC167,
CCDC169, CCDC171, CCDC174, CCDC175, CCDC177, CCDC18, CCDC184, CCDC186, CCDC191, CCDC194, CCDC196, CCDC22, CCDC24, CCDC25, CCDC28A, CCDC28A-AS1, CCDC28B, CCDC3, CCDC30, CCDC32, CCDC34, CCDC38, CCDC40, CCDC43, CCDC47,
CCDC50, CCDC51, CCDC57, CCDC59, CCDC6, CCDC61, CCDC66, CCDC69, CCDC7, CCDC71, CCDC71L, CCDC74A, CCDC74B, CCDC77, CCDC82, CCDC83, CCDC85B, CCDC85C, CCDC86, CCDC88A, CCDC88B, CCDC88C, CCDC9, CCDC90B, CCDC91,
CCDC92, CCDC97, CCDC9B, CCHCR1, CCK, CCL15, CCL15-CCL14, CCL20, CCL22, CCL27, CCL28, CCL3, CCL3L1, CCL4, CCL4L1, CCL5, CCL8, CCM2, CCN4, CCNA2, CCNB1, CCNB1IP1, CCNB2, CCNB3, CCNC,
CCND1, CCND2, CCND3, CCNDBP1, CCNE2, CCNG1, CCNG2, CCNH, CCNI, CCNI2, CCNJ, CCNJL, CCNK, CCNL1, CCNL2, CCNO, CCNT1, CCNT2, CCNYL1, CCP110, CCPG1, CCR1, CCR10, CCR2, CCR3,
CCR4, CCR5, CCR6, CCR7, CCR8, CCR9, CCRL2, CCSAP, CCSER2, CCT2, CCT3, CCT4, CCT5, CCT6A, CCT6B, CCT7, CCT8, CCZ1, CCZ1B, CD101, CD109, CD160, CD164, CD19, CD1D,
CD2, CD200, CD200R1, CD200R1L, CD22, CD226, CD244, CD247, CD27, CD274, CD28, CD2AP, CD2BP2, CD300A, CD300LB, CD320, CD36, CD37, CD38, CD3D, CD3E, CD3G, CD4, CD40, CD40LG,
CD46, CD47, CD48, CD5, CD52, CD53, CD55, CD58, CD59, CD6, CD63, CD68, CD69, CD7, CD70, CD72, CD74, CD79A, CD79B, CD80, CD81, CD82, CD83, CD84, CD86,
CD8A, CD9, CD93, CD96, CD99, CDADC1, CDC123, CDC14A, CDC14B, CDC16, CDC20, CDC23, CDC25A, CDC25B, CDC25C, CDC26, CDC27, CDC37, CDC37L1, CDC40, CDC42, CDC42EP3, CDC42EP4, CDC42EP5, CDC42SE1,
CDC42SE2, CDC45, CDC50A, CDC5L, CDC6, CDC7, CDC73, CDCA2, CDCA3, CDCA4, CDCA5, CDCA7, CDCA7L, CDCA8, CDH1, CDH17, CDH23, CDH24, CDHR1, CDHR2, CDHR3, CDIN1, CDIP1, CDIPT, CDK1,
CDK11A, CDK11B, CDK12, CDK13, CDK14, CDK16, CDK17, CDK19, CDK2AP1, CDK4, CDK5, CDK5R1, CDK5RAP1, CDK5RAP2, CDK5RAP3, CDK6, CDK7, CDK8, CDK9, CDKAL1, CDKL1, CDKL2, CDKL3, CDKL4, CDKL5,
CDKN1A, CDKN1B, CDKN2A, CDKN2AIP, CDKN2C, CDKN2D, CDKN3, CDNF, CDON, CDPF1, CDR2, CDR2L, CDS1, CDS2, CDT1, CDV3, CDYL, CEACAM1, CEACAM21, CEBPA, CEBPE, CEBPG, CEBPZ, CEBPZOS, CELA2A,
CELA2B, CELF1, CELF2, CELF6, CELSR2, CELSR3, CEMIP2, CEMP1, CENATAC, CEND1, CENPA, CENPB, CENPBD1P, CENPE, CENPF, CENPI, CENPK, CENPL, CENPM, CENPN, CENPO, CENPP, CENPQ, CENPS, CENPS-CORT,
CENPT, CENPU, CENPV, CENPW, CENPX, CEP104, CEP112, CEP120, CEP126, CEP128, CEP131, CEP135, CEP15, CEP152, CEP162, CEP170, CEP19, CEP192, CEP20, CEP250, CEP290, CEP295, CEP350, CEP41, CEP43,
CEP44, CEP55, CEP57, CEP57L1, CEP63, CEP70, CEP72, CEP76, CEP78, CEP83, CEP85, CEP85L, CEP89, CEP95, CEP97, CEPT1, CERCAM, CERS2, CERS5, CERS6, CERT1, CES1, CES2, CETN3, CFAP126,
CFAP184, CFAP20, CFAP206, CFAP20DC, CFAP210, CFAP251, CFAP263, CFAP276, CFAP298, CFAP298-TCP10L, CFAP300, CFAP36, CFAP418, CFAP43, CFAP52, CFAP53, CFAP54, CFAP57, CFAP58, CFAP61, CFAP65, CFAP68, CFAP69, CFAP70, CFAP74,
CFAP90, CFAP91, CFAP96, CFAP97, CFAP99, CFB, CFDP1, CFH, CFHR4, CFL1, CFL2, CFLAR, CFP, CGAS, CGB7, CGGBP1, CGRRF1, CHAC1, CHAC2, CHAF1A, CHAMP1, CHCHD1, CHCHD10, CHCHD2, CHCHD3,
CHCHD4, CHCHD5, CHCHD6, CHCHD7, CHCT1, CHD1, CHD1L, CHD2, CHD3, CHD4, CHD6, CHD7, CHD8, CHD9, CHDH, CHEK1, CHEK2, CHERP, CHFR, CHI3L2, CHIC2, CHID1, CHIT1, CHKA, CHLSN,
CHM, CHML, CHMP1A, CHMP1B, CHMP2A, CHMP2B, CHMP3, CHMP4A, CHMP4B, CHMP4C, CHMP5, CHMP7, CHN1, CHN2, CHORDC1, CHP1, CHPF, CHPF2, CHPT1, CHRAC1, CHRM1, CHRM3, CHRNA1, CHRNA7, CHRNB1,
CHRNE, CHST11, CHST12, CHST2, CHST4, CHST7, CHSY1, CHTOP, CHUK, CHURC1, CHURC1-FNTB, CIAO1, CIAO2A, CIAO2B, CIAO3, CIAPIN1, CIART, CIB1, CIB2, CIB3, CIB4, CIC, CIDEB, CIITA, CILK1,
CILP, CIMAP1B, CIMAP1C, CIMIP5, CINP, CIP2A, CIPC, CIRBP, CIRSR, CISD1, CISD2, CISD3, CISH, CITED1, CITED2, CITED4, CIZ1, CKAP2, CKAP2L, CKAP4, CKAP5, CKB, CKLF, CKLF-CMTM1, CKS1B,
CKS2, CLASP1, CLASP2, CLASRP, CLBA1, CLCC1, CLCF1, CLCN2, CLCN3, CLCN5, CLCN6, CLCN7, CLDN1, CLDN16, CLDN2, CLDN22, CLDN6, CLDND1, CLDND2, CLEC10A, CLEC11A, CLEC12A, CLEC16A, CLEC17A, CLEC2B,
CLEC2D, CLEC6A, CLEC7A, CLECL1, CLHC1, CLIC1, CLIC3, CLIC4, CLIC5, CLINT1, CLIP1, CLIP2, CLK1, CLK2, CLK3, CLK4, CLMP, CLN3, CLN5, CLN6, CLNK, CLNS1A, CLOCK, CLP1, CLPB,
CLPP, CLPTM1, CLPTM1L, CLPX, CLSTN1, CLSTN3, CLTA, CLTB, CLTC, CLTCL1, CLU, CLUH, CLUL1, CLYBL, CMAS, CMC1, CMC2, CMIP, CMKLR1, CMPK1, CMPK2, CMSS1, CMTM3, CMTM4, CMTM7,
CMTR1, CMTR2, CNBD2, CNBP, CNDP2, CNEP1R1, CNGA4, CNIH1, CNIH2, CNIH3, CNIH4, CNN2, CNN3, CNNM2, CNNM3, CNNM4, CNOT1, CNOT10, CNOT11, CNOT12, CNOT2, CNOT3, CNOT4, CNOT6, CNOT6L,
CNOT7, CNOT8, CNOT9, CNP, CNPPD1, CNPY2, CNPY3, CNPY4, CNR1, CNR2, CNST, CNTD1, CNTN4, CNTNAP1, CNTRL, CNTROB, COA1, COA3, COA4, COA5, COA6, COA8, COASY, COG1, COG2,
COG3, COG4, COG5, COG6, COG7, COG8, COIL, COL11A1, COL16A1, COL19A1, COL1A1, COL27A1, COL8A2, COL9A2, COLEC11, COLGALT1, COLGALT2, COLQ, COMMD1, COMMD10, COMMD2, COMMD3, COMMD3-BMI1, COMMD4, COMMD5,
COMMD6, COMMD7, COMMD8, COMMD9, COMT, COMTD1, COP1, COPA, COPB1, COPB2, COPE, COPG1, COPS2, COPS3, COPS4, COPS5, COPS6, COPS7A, COPS7B, COPS8, COPS9, COPZ1, COPZ2, COQ10A, COQ10B,
COQ2, COQ3, COQ4, COQ5, COQ7, COQ8A, COQ8B, COQ9, CORO1A, CORO1B, CORO1C, CORO6, CORO7, CORO7-PAM16, COTL1, COX10, COX11, COX14, COX15, COX16, COX17, COX18, COX19, COX20, COX4I1,
COX5A, COX5B, COX6A1, COX6A2, COX6B1, COX6C, COX7A2, COX7A2L, COX7C, COX8A, COXFA4, COXFA4L2, COXFA4L3, CPAMD8, CPAP, CPD, CPEB2, CPEB3, CPEB4, CPED1, CPLANE2, CPLX1, CPLX2, CPLX3, CPM,
CPNE1, CPNE2, CPNE5, CPNE7, CPNE8, CPO, CPOX, CPPED1, CPQ, CPS1, CPSF1, CPSF2, CPSF3, CPSF4, CPSF6, CPSF7, CPT1B, CPVL, CRACD, CRACDL, CRACR2A, CRADD, CRAMP1, CRAT, CRBN,
CRCP, CREB1, CREB3, CREB3L1, CREB3L2, CREB3L3, CREB3L4, CREB5, CREBBP, CREBL2, CREBRF, CREBZF, CREG1, CRELD1, CRELD2, CREM, CRHR1, CRIP1, CRIPAK, CRIPT, CRK, CRKL, CRLF1, CRLF2, CRLF3,
CRLS1, CRMP1, CRNKL1, CROT, CRTAM, CRTAP, CRTC1, CRTC2, CRTC3, CRY2, CRYBG3, CRYGS, CRYL1, CRYM, CRYZ, CRYZL1, CS, CSAD, CSDE1, CSE1L, CSF1, CSF1R, CSF2, CSF3R, CSGALNACT1,
CSGALNACT2, CSHL1, CSK, CSKMT, CSMD3, CSNK1A1, CSNK1E, CSNK1G1, CSNK1G2, CSNK1G3, CSNK2A1, CSNK2B, CSPP1, CSRNP1, CSRNP2, CSRP1, CSRP2, CST7, CST9, CSTB, CSTF1, CSTF2, CSTF2T, CSTF3, CSTPP1,
CTBP1, CTBS, CTC1, CTCF, CTDNEP1, CTDP1, CTDSP1, CTDSP2, CTDSPL2, CTH, CTHRC1, CTIF, CTLA4, CTNNA1, CTNNA3, CTNNB1, CTNNBIP1, CTNNBL1, CTNND1, CTNS, CTPS1, CTR9, CTSA, CTSB, CTSC,
CTSD, CTSH, CTSK, CTSO, CTSS, CTSW, CTSZ, CTTN, CTTNBP2, CTTNBP2NL, CTU1, CTU2, CTXN2, CUEDC1, CUEDC2, CUL1, CUL2, CUL3, CUL4A, CUL4B, CUL5, CUL7, CUTA, CUTC, CUX1,
CWC15, CWC22, CWC25, CWC27, CWF19L1, CWF19L2, CXADR, CXCL10, CXCL11, CXCL12, CXCR1, CXCR3, CXCR4, CXCR5, CXCR6, CXorf58, CXXC1, CXXC4, CXXC5, CYB561, CYB561A3, CYB561D1, CYB561D2, CYB5A, CYB5B,
CYB5D1, CYB5D2, CYB5R4, CYB5R5, CYBA, CYBB, CYBC1, CYBRD1, CYC1, CYCS, CYFIP2, CYLD, CYP1B1, CYP20A1, CYP26A1, CYP27A1, CYP27B1, CYP2E1, CYP2R1, CYP39A1, CYP46A1, CYP4F3, CYP4V2, CYP51A1, CYP7B1,
CYREN, CYRIA, CYRIB, CYS1, CYSLTR1, CYSLTR2, CYSRT1, CYSTM1, CYTH1, CYTH2, CYTH4, CYTIP, CZIB, D2HGDH, DAAM1, DAB1, DAB2IP, DACT3, DAD1, DAG1, DAGLA, DAGLB, DALRD3, DAND5, DAO,
DAP, DAP3, DAPK1, DAPK2, DAPK3, DAPP1, DARS1, DARS2, DAXX, DAZAP1, DAZAP2, DBF4, DBF4B, DBI, DBNDD1, DBNDD2, DBNL, DBP, DBT, DCAF1, DCAF11, DCAF12, DCAF13, DCAF15, DCAF16,
DCAF17, DCAF5, DCAF6, DCAF7, DCAF8, DCAKD, DCBLD2, DCDC2, DCDC2B, DCK, DCLRE1A, DCLRE1B, DCLRE1C, DCP1A, DCP1B, DCP2, DCPH1, DCTD, DCTN1, DCTN2, DCTN4, DCTN5, DCTN6, DCTPP1, DCUN1D2,
DCUN1D3, DCUN1D4, DCUN1D5, DCXR, DDA1, DDAH2, DDB1, DDB2, DDHD1, DDHD2, DDI2, DDIAS, DDIT3, DDIT4, DDOST, DDR2, DDRGK1, DDX1, DDX10, DDX11, DDX18, DDX19A, DDX19B, DDX20, DDX21,
DDX23, DDX24, DDX25, DDX27, DDX31, DDX39A, DDX39B, DDX3X, DDX4, DDX41, DDX42, DDX46, DDX47, DDX49, DDX5, DDX50, DDX51, DDX54, DDX55, DDX56, DDX59, DDX6, DDX60, DEAF1, DECR1,
DECR2, DEDD, DEDD2, DEF6, DEF8, DEGS1, DEK, DELE1, DENND10, DENND11, DENND1A, DENND1B, DENND1C, DENND2B, DENND2D, DENND3, DENND4A, DENND4B, DENND4C, DENND6A, DENND6B, DEPDC1B, DEPDC4, DEPDC5, DEPP1,
DEPTOR, DERA, DERL1, DERL2, DERL3, DESI1, DESI2, DET1, DEXI, DFFA, DFFB, DGAT1, DGAT2, DGAT2L6, DGCR2, DGCR6L, DGCR8, DGKA, DGKD, DGKE, DGKH, DGKI, DGKZ, DGLUCY, DGUOK,
DHCR24, DHCR7, DHDDS, DHDH, DHFR, DHFR2, DHODH, DHPS, DHRS12, DHRS13, DHRS3, DHRS4, DHRS4L2, DHRS7, DHRS7B, DHRS9, DHTKD1, DHX15, DHX16, DHX29, DHX30, DHX32, DHX33, DHX34, DHX35,
DHX36, DHX37, DHX38, DHX40, DHX57, DHX58, DHX8, DHX9, DIABLO, DIAPH1, DIAPH2, DIAPH3, DICER1, DIDO1, DIMT1, DIO1, DIO2, DIP2A, DIP2B, DIP2C, DIPK1A, DIPK2A, DIS3, DIS3L2, DISC1,
DISP3, DIXDC1, DKC1, DLAT, DLC1, DLD, DLEC1, DLEU1, DLG2, DLG3, DLG4, DLG5, DLGAP2, DLGAP4, DLGAP5, DLL1, DLL3, DLST, DLX2, DLX3, DLX4, DLX6, DMAC2, DMAC2L, DMAP1,
DMGDH, DMKN, DMPK, DMRT2, DMTF1, DMTN, DMWD, DMXL2, DNA2, DNAAF1, DNAAF10, DNAAF11, DNAAF19, DNAAF5, DNAH10, DNAH10OS, DNAH12, DNAH14, DNAH3, DNAH7, DNAH8, DNAI1, DNAI3, DNAI4, DNAI7,
DNAJA1, DNAJA2, DNAJA3, DNAJB1, DNAJB11, DNAJB12, DNAJB13, DNAJB14, DNAJB2, DNAJB4, DNAJB5, DNAJB6, DNAJB8, DNAJB9, DNAJC1, DNAJC10, DNAJC11, DNAJC13, DNAJC14, DNAJC16, DNAJC17, DNAJC18, DNAJC19, DNAJC2, DNAJC21,
DNAJC24, DNAJC25, DNAJC25-GNG10, DNAJC27, DNAJC28, DNAJC3, DNAJC30, DNAJC4, DNAJC5, DNAJC6, DNAJC7, DNAJC8, DNAL1, DNASE1, DNASE1L1, DNASE1L3, DNASE2, DNLZ, DNM1, DNM1L, DNM2, DNMBP, DNMT1, DNMT3A, DNMT3B,
DNPEP, DNTTIP1, DNTTIP2, DOC2A, DOCK10, DOCK11, DOCK2, DOCK4, DOCK5, DOCK6, DOCK7, DOCK8, DOHH, DOK1, DOK2, DOK4, DOLK, DOLPP1, DOP1A, DORIP1, DOT1L, DPAGT1, DPCD, DPEP2, DPF1,
DPF3, DPH1, DPH3, DPH5, DPH6, DPH7, DPM1, DPM2, DPM3, DPP3, DPP4, DPP6, DPP7, DPP8, DPP9, DPY19L1, DPY19L4, DPY30, DPYD, DPYSL2, DPYSL3, DQX1, DR1, DRAM1, DRAM2,
DRAP1, DRC1, DRC10, DRC12, DRC2, DRC3, DRC4, DRC7, DRC8, DRC9, DRD1, DRG1, DRG2, DROSHA, DSCAML1, DSCC1, DSCR8, DSE, DSN1, DST, DSTYK, DTD1, DTD2, DTL, DTNA,
DTNB, DTNBP1, DTWD1, DTWD2, DTX3L, DTX4, DTYMK, DUS1L, DUS2, DUS3L, DUS4L, DUSP1, DUSP10, DUSP11, DUSP12, DUSP15, DUSP16, DUSP19, DUSP2, DUSP22, DUSP23, DUSP28, DUSP4, DUSP5, DUSP6,
DUSP7, DUSP8, DUT, DVL2, DVL3, DXO, DYM, DYNC1H1, DYNC1I2, DYNC1LI1, DYNC1LI2, DYNC2H1, DYNC2I1, DYNC2I2, DYNC2LI1, DYNLL1, DYNLL2, DYNLRB1, DYNLRB2, DYNLT1, DYNLT2, DYNLT2B, DYNLT3, DYNLT4, DYNLT5,
DYRK1A, DYRK2, DYRK3, DYRK4, DZANK1, DZIP1L, DZIP3, E2F2, E2F3, E2F4, E2F5, E2F7, E2F8, E4F1, EAF1, EAF2, EAPP, EARS2, EBAG9, EBF1, EBF2, EBI3, EBNA1BP2, EBP, ECD,
ECE1, ECE2, ECH1, ECHDC1, ECHDC2, ECI1, ECI2, ECPAS, ECSIT, ECT2, EDC3, EDC4, EDDM3B, EDEM1, EDEM2, EDEM3, EDF1, EDN1, EDN2, EDRF1, EEA1, EED, EEF1A1, EEF1AKMT2, EEF1AKMT4,
EEF1AKMT4-ECE2, EEF1B2, EEF1D, EEF1E1, EEF1E1-BLOC1S5, EEF1G, EEF2, EEF2K, EEFSEC, EEIG2, EEPD1, EFCAB11, EFCAB14, EFCAB5, EFCAB7, EFEMP2, EFHB, EFHC1, EFHC2, EFHD1, EFHD2, EFL1, EFNA1, EFNA3, EFNA4,
EFNA5, EFNB1, EFNB2, EFR3B, EFTUD2, EGF, EGLN2, EGLN3, EGR1, EGR2, EGR3, EGR4, EHBP1, EHBP1L1, EHD1, EHD2, EHD3, EHD4, EHF, EHHADH, EHMT1, EHMT2, EI24, EID1, EID2,
EID3, EIF1, EIF1AD, EIF1AX, EIF1AY, EIF1B, EIF2A, EIF2AK1, EIF2AK3, EIF2AK4, EIF2B1, EIF2B2, EIF2B3, EIF2B4, EIF2B5, EIF2D, EIF2S1, EIF2S2, EIF2S3, EIF2S3B, EIF3A, EIF3B, EIF3D, EIF3E, EIF3F
